protein retention in ER lumen
Candida dubliniensis CD36, Gene Ontology annotations

The retention in the endoplasmic reticulum (ER) lumen of soluble resident proteins. Sorting receptors retrieve proteins with ER localization signals, such as KDEL and HDEL sequences or some transmembrane domains, that have escaped to the cis-Golgi network and return them to the ER. Abnormally folded proteins and unassembled subunits are also selectively retained in the ER.

Identifier: GO:0006621
Parent terms: is a maintenance of protein localization in endoplasmic reticulum
Aspect: biological process
Evidence codes: IEA electronic annotation

Genes annotated directly (1):
- CD36_42340 (uncharacterized protein): acts upstream of or within, IEA
